Organism: Aspergillus nidulans FGSC A4
Source: Gene Ontology annotations
Aspect: biological process
Evidence codes: IBA biological aspect of ancestor; IEA electronic annotation

Genes annotated directly (2):
- ANIA_01340 (polyadenylate-binding protein): involved in, IBA; IEA
- ANIA_00874 (polynucleotide adenylyltransferase PAP1): involved in, IEA

GO term: nuclear mRNA surveillance of meiosis-specific transcripts
The chemical reactions and pathways resulting in the selective degradation of meiosis-specific transcripts during vegetative growth, by a mechanism that requires determinant of selective removal (DSR) sequences in the targeted mRNAs and involves a YTH family protein.
Identifier: GO:0033621
Synonyms: degradation of meiosis-specific transcripts; mRNA breakdown, meiosis-specific transcripts; mRNA catabolism, meiosis-specific transcripts; mRNA degradation, meiosis-specific transcripts; nuclear mRNA catabolic process, meiosis-specific transcripts; nuclear-transcribed mRNA catabolic process, meiosis-specific transcripts
Parent terms: is a nuclear mRNA surveillance
